caudal fin (part 1 of 2)
Danio rerio, ZFIN single-gene phenotypes, by affected structure or process

Fin that is the most posterior median fin. It is composed of a complex of three modified centra and modified neural and hemal arches and spines.

Identifier: ZFA:0001058
Synonyms: tail; tail fin
Parent terms: is a median fin; part of post-vent region
Child terms with annotated genes: caudal fin musculature (1); caudal fin skeleton (46); caudal fin upper lobe (8); caudal fin lower lobe (4); caudal fin vasculature (3); caudal fin fat (1)
Aspect: zebrafish anatomy

Genes whose perturbation gives this phenotype (334):
- unm_t30774: (spatial pattern) unm_t30774<t30774> (TU) ZDB-PUB-060606-1
- dmrt3a: (decreased velocity) dmrt3a<uu232/uu232> (AB) ZDB-PUB-200503-3
- pnpo: (malformed) AB + MO1-pnpo ZDB-PUB-191017-6
- vav2: (hypoplastic) vav2<ty127/+> ZDB-PUB-970210-21; (has fewer parts of type lepidotrichium) vav2<ty127/+> ZDB-PUB-970210-21
- pou3f2b: (curled) WIK + MO1-pou3f2b ZDB-PUB-170323-19; (curled) WIK + MO3-pou3f2b ZDB-PUB-170323-19
- col1a1a: (morphology) col1a1a<dc124/+> ZDB-PUB-170508-2
- amh: (male pigmentation decreased process quality) amh<ihb397/ihb397> (AB) ZDB-PUB-170913-7; (male pigmentation decreased process quality) amh<ihb398/ihb398> (AB) ZDB-PUB-170913-7
- evx1: (deformed) evx1<i232/i232>; ens700Tg/ens700Tg ZDB-PUB-170817-6
- ugdh: (decreased size) ugdh<m310/m310> ZDB-PUB-140321-42
- tfam: (mitochondrial chromosome decreased amount) tfam<nu201/nu201> ZDB-PUB-211015-18
- upk3b: (curvature) WT + MO1-upk3b ZDB-PUB-120807-17
- kifbp: (has fewer parts of type caudal fin axon) kifbp<st23/st23> ZDB-PUB-141031-8
- rp2: (bent) AB + MO1-rp2 ZDB-PUB-150703-11
- lrp5: (decreased amount) AB + CRISPR3-lrp5 ZDB-PUB-210507-19; (decreased amount) lrp5<sa11097/+> (AB) ZDB-PUB-210507-19; (absent) lrp5<sa11097/sa11097> (AB) ZDB-PUB-210507-19; 1 more
- rraga: (microglial cell circular) rraga<st77/st77>; gl22Tg/gl22Tg ZDB-PUB-220901-6; (microglial cell decreased amount) rraga<st77/st77>; gl22Tg/gl22Tg ZDB-PUB-220901-6
- fras1: (blistered) fras1<te262d/te262d> ZDB-PUB-140101-12; (has fewer parts of type lepidotrichium) fras1<tm95b/tm95b> ZDB-PUB-970210-21; (blistered) fras1<mn0156Gt/mn0156Gt> ZDB-PUB-110523-11; 4 more
- epb41l5: (morphology) epb41l5<y606/y606> (TL) ZDB-PUB-200305-3; (curled) epb41l5<y606/y606> (TL) ZDB-PUB-200305-3
- bace2: (melanocyte increased area) bace2<hu3332/hu3332> (AB) ZDB-PUB-180530-27; (melanocyte increased amount) bace2<hu3332/hu3332> (AB) ZDB-PUB-180530-27; (melanocyte increased area) AB + MO1-bace2 ZDB-PUB-180530-27; 3 more
- catip: (curved) WT + MO1-catip ZDB-PUB-140402-20
- bmp1a: (lepidotrichium decreased size) bmp1a<tp34/tp34> ZDB-PUB-970210-21; (lepidotrichium decreased size) bmp1a<tz252/tz252> ZDB-PUB-970210-21; (shape) bmp1a<tm317a/tm317a> ZDB-PUB-120410-3; 6 more
- chrd: (multiple) chrd<tt250/tt250> ZDB-PUB-970210-21; (increased amount) chrd<tt250/tt250> ZDB-PUB-970210-8; (increased amount) chrd<tm84/tm84> ZDB-PUB-970210-8
- esrrga: (malformed) WT + MO1-esrrga ZDB-PUB-140513-127; (malformed) WT + MO2-esrrga ZDB-PUB-140513-127
- unm_t31773: (shape) unm_t31773<t31773> (TU) ZDB-PUB-060606-1
- unm_t30664: (spatial pattern) unm_t30664<t30664> (TU) ZDB-PUB-060606-1
- gp9 (glycoprotein IX platelet): (accumulation blood) gp9<sm17/sm17>; la2Tg ZDB-PUB-210820-1
- bmp2b: (shortened) WT + MO2-bmp2b ZDB-PUB-160501-3; (hypoplastic) bmp2b<ta72a/+> ZDB-PUB-970210-21; (ventral region hypoplastic) bmp2b<tc300a/tc300a> ZDB-PUB-970210-21; 2 more
- kif1b: (has fewer parts of type caudal fin axon) kif1b<st43/st43> ZDB-PUB-141031-8
- prdm1a: (mesenchyme hypoplastic) prdm1a<m805/m805> ZDB-PUB-990824-13
- cul4a: (curled) TU + MO3-cul4a ZDB-PUB-141003-3; (curled) TU + MO2-cul4a ZDB-PUB-141003-3
- unm_t31031: (shape) unm_t31031<t31031> (TU) ZDB-PUB-060606-1
- mgaa (MAX dimerization protein MGA a): (malformed) mgaa<ihb801/ihb801> ZDB-PUB-181017-10
- rpz: (morphology) rpz<c14/c14> ZDB-PUB-090731-4
- unm_t31502: (pigment cell spatial pattern) unm_t31502<t31502> (TU) ZDB-PUB-060606-1
- gmfg: (curved dorsal) y1Tg + MO1-gmfg ZDB-PUB-130131-9
- tjp3: (decreased size) AB + MO2-tjp3 ZDB-PUB-080228-10; (decreased size) AB + MO1-tjp3 ZDB-PUB-080228-10
- marchf8: (kinked) WT + MO1-marchf8 ZDB-PUB-140513-105
- has2: (vein tangled) sd2Tg; y1Tg + MO4-has2 ZDB-PUB-181215-16; (morphology) sd2Tg; y1Tg + MO4-has2 ZDB-PUB-181215-16; (subintestinal vein dilated) sd2Tg; y1Tg + MO4-has2 ZDB-PUB-181215-16; 3 more
- tollip: (curved) AB + MO2-tollip ZDB-PUB-150626-1; (increased amount) AB + MO3-tollip ZDB-PUB-150626-1; (increased amount) AB + MO2-tollip ZDB-PUB-150626-1; 3 more
- pigp: (folded) WT + MO1-pigp ZDB-PUB-150114-1
- cdk5rap3: (ventral region aplastic/hypoplastic) AB + MO1-cdk5rap3 ZDB-PUB-151019-7; (shortened) AB + MO1-cdk5rap3 ZDB-PUB-151019-7
- unm_t31298: (shape) unm_t31298<t31298> (TU) ZDB-PUB-060606-1
- unm_t30360: (decreased thickness) unm_t30360<t30360> (TU) ZDB-PUB-060606-1
- b3galt6: (cartilage development delayed) b3galt6<cmg20/cmg20> ZDB-PUB-201229-37; (bone mineralization delayed) b3galt6<cmg20/cmg20> ZDB-PUB-201229-37
- fndc3a (fibronectin type III domain containing 3A): (spatial pattern) fndc3a<wue1/wue1> ZDB-PUB-190919-7; (increased distribution) fndc3a<wue1/wue1> ZDB-PUB-190919-7; (actinotrichium morphology) fndc3a<wue1/wue1> ZDB-PUB-190919-7; 6 more
- unm_t31500: (pigment cell spatial pattern) unm_t31500<t31500> (TU) ZDB-PUB-060606-1
- parvaa: (morphology) parvaa<hi1320Tg/hi1320Tg> ZDB-PUB-040708-1
- unm_t30669: (shape) unm_t30669<t30669> (TU) ZDB-PUB-060606-1
- szl: (increased amount) szl<tm305/tm305> ZDB-PUB-970210-8; (increased amount) szl<tz209/tz209> ZDB-PUB-970210-8; (duplicated) szl<tm305/tm305> ZDB-PUB-970210-21; 2 more
- unm_t30784: (structure) unm_t30784<t30784> (TU) ZDB-PUB-060606-1
- atm: (decreased amount) atm<zf3863/zf3863> (TU) ZDB-PUB-220226-4; (decreased amount) atm<zf3863/+> (TU) ZDB-PUB-220226-4
- unm_t30680: (spatial pattern) unm_t30680<t30680> (TU) ZDB-PUB-060606-1
- basp1: (decreased amount) basp1<zf3438/zf3438>; zn10Tg ZDB-PUB-210428-19
- pcdh10b: (kinked) WT + MO2-pcdh10b ZDB-PUB-180401-3
- eftud2: (curved dorsal) eftud2<fn10a/fn10a> (TL) ZDB-PUB-161203-16
- rtn4b: (decreased thickness) WT + MO2-rtn4b ZDB-PUB-140513-98; (curved ventral) WT + MO2-rtn4b ZDB-PUB-140513-98
- rps19: (curved) rps19<zf556/zf556> ZDB-PUB-140728-17
- fignl1: (atrophied) WT + MO1-fignl1 ZDB-PUB-180315-3
- s1pr2: (blistered) s1pr2<te273/te273> ZDB-PUB-970210-25; (blistered) WT + MO1-s1pr2 ZDB-PUB-130124-24; (blistered) WT + MO1-s1pr2 ZDB-PUB-081218-20; 2 more
- ap1g1: (kinked) WT + MO2-ap1g1 ZDB-PUB-170405-7; (curved) WT + MO2-ap1g1 ZDB-PUB-170405-7
- unm_t31028: (bent) unm_t31028<t31028> (TU) ZDB-PUB-060606-1
- perp: (collapsed) WT + MO1-perp ZDB-PUB-041108-3
- unm_t31030: (shape) unm_t31030<t31030> (TU) ZDB-PUB-060606-1
- unm_t30663: (irregular spatial pattern) unm_t30663<t30663> (TU) ZDB-PUB-060606-1
- ppp4ca: (curved) WT + MO4-ppp4ca + MO5-tp53 ZDB-PUB-120522-11; (curved) WT + MO3-ppp4ca + MO5-tp53 ZDB-PUB-120522-11; (decreased thickness) WT + MO4-ppp4ca + MO5-tp53 ZDB-PUB-120522-11; 1 more
- unm_t31037: (shape) unm_t31037<t31037> (TU) ZDB-PUB-060606-1
- unm_t31374: (pigment cell spatial pattern) unm_t31374<t31374> (TU) ZDB-PUB-060606-1
- acvr1l (activin A receptor, type 1 like): (ventral side aplastic) acvr1l<tm110b/tm110b> (TU) ZDB-PUB-010306-5; (ventral region hypoplastic) acvr1l<tm110b/tm110b> ZDB-PUB-970210-21
- thrb: (deformed) WT + CRISPR2-thrb ZDB-PUB-190402-10; (deformed) WT + CRISPR1-thrb ZDB-PUB-190402-10
- zbtb7b: (absent) AB/TU + MO1-zbtb7b ZDB-PUB-210519-7; (morphology) AB/TU + CRISPR1-zbtb7b + CRISPR2-zbtb7b ZDB-PUB-210519-7; (kinked) AB/TU + CRISPR1-zbtb7b + CRISPR2-zbtb7b ZDB-PUB-210519-7; 1 more
- ctsba (cathepsin Ba): (kinked) ctsba<p24bdth/+> (TL) ZDB-PUB-160220-5; (decreased thickness) ctsba<p24bdth/+> (TL) ZDB-PUB-160220-5
- noto: (physical object quality) noto<n1/n1>; sb15Tg ZDB-PUB-070711-11
- unm_t31036: (shape) unm_t31036<t31036> (TU) ZDB-PUB-060606-1
- sparc: (kinked) sd2Tg; y1Tg + MO1-sparc ZDB-PUB-050818-2
- slc24a5: (melanocyte decreased pigmentation) slc24a5<unspecified/unspecified> ZDB-PUB-160512-6
- uba2: (rough) uba2<nni101/nni101> (AB/TL) ZDB-PUB-210528-4; (broken) uba2<nni101/nni101> (AB/TL) ZDB-PUB-210528-4
- unm_t30677: (increased size) unm_t30677<t30677> (TU) ZDB-PUB-060606-1
- zbtb42: (bent) WT + MO1-zbtb42 ZDB-PUB-140728-23
- ago2: (inflexible) ago2<ya100/ya100> ZDB-PUB-190212-6
- unm_t30672: (spatial pattern) unm_t30672<t30672> (TU) ZDB-PUB-060606-1
- matn1: (curved) WT + MO3-matn1 + MO4-tp53 ZDB-PUB-140123-12; (deformed) WT + MO3-matn1 + MO4-tp53 ZDB-PUB-140123-12; (deformed) WT + MO3-matn1 ZDB-PUB-140123-12; 1 more
- unm_t31033: (pigment cell spatial pattern) unm_t31033<t31033> (TU) ZDB-PUB-060606-1
- mir223: (canonical NF-kappaB signal transduction increased process quality) mir223<pu18/pu18>; nc1Tg ZDB-PUB-180223-12; (increased amount) mir223<pu18/pu18>; nc1Tg ZDB-PUB-180223-12
- dpm1: (kinked) AB + MO4-dpm1 ZDB-PUB-160106-5; (kinked) AB + MO3-dpm1 ZDB-PUB-160106-5
- slc33a1: (curved) WT + MO1-slc33a1 ZDB-PUB-141118-1
- bcs1l: (morphology) WT + MO1-bcs1l ZDB-PUB-190822-12
- unm_t30676: (structure) unm_t30676<t30676> (TU) ZDB-PUB-060606-1
- cited2: (curved) AB + MO1-cited2 + MO2-cited2 ZDB-PUB-190807-2; (curved) AB + MO1-cited2 ZDB-PUB-190807-2; (curved) AB + MO2-cited2 ZDB-PUB-190807-2
- scarb1: (xanthophore absence of anatomical entity) scarb1<ibl4/ibl4> (AB/TL) ZDB-PUB-230318-42; (xanthophore absence of anatomical entity) scarb1<ibl5/ibl5> (AB/TL) ZDB-PUB-230318-42
- polg: (mitochondrial chromosome decreased amount) polg<muz120/muz120> (AB) ZDB-PUB-151101-7; (mitochondrial chromosome decreased amount) polg<muz119/+> (AB) ZDB-PUB-151101-7; (mitochondrial chromosome decreased amount) polg<muz119/muz119> (AB) ZDB-PUB-151101-7; 1 more
- uxt: (curled) AB + MO2-uxt ZDB-PUB-150127-13
- pax2a: (morphology) pax2a<szu2/szu2> ZDB-PUB-201002-185; (morphology) pax2a<szu2/+> ZDB-PUB-201002-185
- smyd2a: (absent) AB + MO4-smyd2a ZDB-PUB-130805-22; (morphology) AB + MO4-smyd2a ZDB-PUB-130805-22; (upturned) AB + MO4-smyd2a ZDB-PUB-130805-22
- col22a1: (interray vessel disorganized) col22a1<j131/j131>; y1Tg/y1Tg ZDB-PUB-090616-31; (osteoblast mislocalised) col22a1<j131/j131>; y1Tg/y1Tg ZDB-PUB-090616-31
- gata4: (blood circulation decreased process quality) sd2Tg; y1Tg + MO1-gata4 ZDB-PUB-121019-9; (blood circulation decreased process quality) sd2Tg + MO1-gata4 ZDB-PUB-121019-9
- exoc5: (curved) exoc5<sa23168/sa23168> ZDB-PUB-190303-5
- gbf1: (decreased length) gbf1<tsu3994/tsu3994> ZDB-PUB-161224-23
- ccdc136b: (absent) TU + MO1-ccdc136b ZDB-PUB-160802-6
- tmem38b: (increased amount) tmem38b<upv4/upv4> (AB) ZDB-PUB-230210-22
- pygma: (morphology) AB + MO1-pygma ZDB-PUB-191121-12
- unm_t31299: (shape) unm_t31299<t31299> (TU) ZDB-PUB-060606-1
- tll1: (ventral region hypoplastic) tll1<tc263a/tc263a> ZDB-PUB-970210-21; (aplastic) WT + MO1-tll1 ZDB-PUB-040216-28; (ventral region hypoplastic) tll1<tt203a/tt203a> ZDB-PUB-970210-21; 10 more
- pink1: (shape) WT + MO4-pink1 ZDB-PUB-100211-26; (shape) WT + MO1-pink1 ZDB-PUB-100211-26; (shape) AB + MO1-pink1 + MO2-pink1 ZDB-PUB-080826-16
- lef1: (absent) lef1<nl2/nl2> (WIK/AB) ZDB-PUB-110901-9; (decreased length) lef1<u767/u767> ZDB-PUB-111007-2; (morphology) WT + MO1-lef1 ZDB-PUB-051019-12; 1 more
- ptmab: (bent) WT + MO1-ptmab + MO2-ptmab ZDB-PUB-130923-13; (curved) WT + MO1-ptmab + MO2-ptmab ZDB-PUB-130923-13; (bent) WT + MO1-ptmab ZDB-PUB-130923-13; 4 more
- hells: (decreased size) WT + MO3-hells ZDB-PUB-170214-92
- smo: (melanocyte mislocalised) smo<b641/b641>; sb15Tg ZDB-PUB-070711-11; (lacks all parts of type primary motor neuron) smo<b641/b641> (AB) ZDB-PUB-010927-3
- slc12a7a: (accumulation blood) slc12a7a<dmh39/+>; y1Tg ZDB-PUB-190902-23; (decreased amount) slc12a7a<dmh39/+> ZDB-PUB-190902-23; (mesenchyme decreased amount) slc12a7a<dmh39/+> ZDB-PUB-190902-23; 3 more
- plk1: (necrotic) plk1<tju2/tju2> (TU) ZDB-PUB-190110-6
- stag2b: (melanocyte displaced) stag2b<nz207/nz207> (WIK) ZDB-PUB-201229-41
- srsf5a: (bent) WT + MO1-srsf5a ZDB-PUB-170922-3
- frem1a (Fras1 related extracellular matrix 1a): (has fewer parts of type lepidotrichium) frem1a<tc228/tc228> ZDB-PUB-970210-21; (has fewer parts of type lepidotrichium) frem1a<tm235b/tm235b> ZDB-PUB-970210-21; (has fewer parts of type lepidotrichium) frem1a<tb233b/tb233b> ZDB-PUB-970210-21; 8 more
- unm_t31419: (pigment cell spatial pattern) unm_t31419<t31419> (TU) ZDB-PUB-060606-1
- kcnk5b: (drooping) kcnk5b<ty86d/+> ZDB-PUB-970108-4; (increased length) kcnk5b<ty86d/+> ZDB-PUB-970210-21; (anatomical margin increased distribution) kcnk5b<ty86d/ty86d> ZDB-PUB-170802-15; 2 more
- unm_t30678: (structure) unm_t30678<t30678> (TU) ZDB-PUB-060606-1
- cdc42 (cell division cycle 42): (decreased length) WT + MO1-cdc42 ZDB-PUB-130709-72; (curved) WT + MO1-cdc42 ZDB-PUB-130709-72
- stat3: (neutrophil decreased amount) stat3<mdu35/mdu35>; i114Tg ZDB-PUB-240111-21; (neutrophil decreased amount) stat3<mdu36/mdu36>; i114Tg ZDB-PUB-240111-21; (macrophage decreased amount) stat3<mdu35/mdu35>; gl22Tg ZDB-PUB-240111-21; 1 more
- mib1: (malformed) mib1<ta52b/ta52b> ZDB-PUB-150725-7; (unpigmented) mib1<ta52b/ta52b> ZDB-PUB-150725-7
- eepd1: (morphology) AB/TU + MO2-eepd1 ZDB-PUB-160224-9
- gigyf2: (kinked) AB + MO1-gigyf2 ZDB-PUB-100112-28
- alkal2a: (has fewer parts of type iridophore) alkal2a<ya340/ya340> (AB) ZDB-PUB-171029-7
- shha: (curled) shha<hg126/hg126> ZDB-PUB-201002-85
- wnt8a: (curled) wnt8a<nub22/nub22> (AB) ZDB-PUB-171207-2; (decreased size) wnt8a<nub22/nub22> (AB) ZDB-PUB-171207-2; (bent) wnt8a<nub22/nub22> (AB) ZDB-PUB-171207-2; 13 more
- hhip: (has extra parts of type lepidotrichium) hhip<tc256d/tc256d> ZDB-PUB-970210-21
- mrrf: (regenerating fin has number of regeneration epithelium) mrrf<el639/el639> ZDB-PUB-170715-7
- ppp2r3b: (curved lateral) ppp2r3b<u1001/u1001> ZDB-PUB-230427-56
- snrnp70: (kinked) ml2Tg + MO1-snrnp70 ZDB-PUB-150305-5
- unm_t30786: (spatial pattern) unm_t30786<t30786> (TU) ZDB-PUB-060606-1
- sox2: (upturned) WT + MO3-sox2 + MO4-sox2 ZDB-PUB-100518-10; (morphology) sox2<x50/x50> (AB) ZDB-PUB-180123-4
- ddit4: (decreased size) WT + MO1-ddit4 ZDB-PUB-130118-8; (decreased size) WT + MO2-ddit4 ZDB-PUB-130118-8
- appb: (curled) WT + MO1-appb ZDB-PUB-090814-7
- unm_t31245: (decreased size) unm_t31245<t31245> (TU) ZDB-PUB-060606-1
- npl: (curved) WT + MO1-npl ZDB-PUB-181221-1
- unm_t30785: (spatial pattern) unm_t30785<t30785> (TU) ZDB-PUB-060606-1
- wnt16: (absence of anatomical entity) wnt16<zf3561/zf3561> (AB) ZDB-PUB-210703-25
- fbxo5: (curved ventral) WT + MO4-fbxo5 ZDB-PUB-121102-7; (curved ventral) fbxo5<hi2648Tg/hi2648Tg> ZDB-PUB-121102-7
- clasp1b: (bent) clasp1b<hi2820Tg/hi2820Tg> ZDB-PUB-040708-1
- cxcr3.3: (macrophage increased amount) cxcr3.3<ibl50/ibl50>; ump2Tg (AB/TL) ZDB-PUB-190919-9
- rps7: (apoptotic process increased process quality) rps7<hi1034bTg/hi1034bTg> ZDB-PUB-150702-3
- crim1: (decreased length) crim1<s4007/s4007> (EKW) ZDB-PUB-250322-1; (curved) crim1<s4007/s4007> (EKW) ZDB-PUB-250322-1
- smoc2: (curved ventral) WT + MO4-tp53 + MO6-smoc2 ZDB-PUB-140722-8; (curved ventral) WT + MO4-tp53 + MO5-smoc2 ZDB-PUB-140722-8
- ap1s1: (basement membrane disorganized) WT + MO1-ap1s1 ZDB-PUB-081217-12; (basement membrane distributed) WT + MO1-ap1s1 ZDB-PUB-081217-12; (disorganized) WT + MO1-ap1s1 ZDB-PUB-081217-12; 1 more
- rab5c: (curved) WT + MO1-rab5c ZDB-PUB-141206-3
- ap1g2: (kinked) WT + MO1-ap1g2 ZDB-PUB-170405-7; (curved) WT + MO1-ap1g2 ZDB-PUB-170405-7
- unm_au2: (bifurcated) unm_au2<au2/au2> ZDB-PUB-121130-16
- rbm14a: (malformed) WT + MO1-rbm14a ZDB-PUB-191023-9
- egfra: (decreased amount) WT + MO1-egfra ZDB-PUB-190522-1; (dark yellow brown) egfra<umo21/umo21> (AB) ZDB-PUB-220204-3
- cldnb: (curved) WT + MO1-cldnb ZDB-PUB-130211-14
- unm_t31499: (pigment cell spatial pattern) unm_t31499<t31499> (TU) ZDB-PUB-060606-1
- cep41: (curved) AB + MO1-cep41 ZDB-PUB-190122-11
- mafbb: (osteoclast increased distribution) mafbb<zf3556/zf3556> (AB) ZDB-PUB-210407-42; (asymmetrical) mafbb<zf3556/zf3556> (AB) ZDB-PUB-210407-42
- supt16h: (curved) supt16h<sd45/sd45> ZDB-PUB-201125-6
- spast (spastin): (curved) WT + MO3-spast ZDB-PUB-180808-5; (morphology) AB + MO2-spast ZDB-PUB-120514-4
- unm_t30673: (spatial pattern) unm_t30673<t30673> (TU) ZDB-PUB-060606-1
- epas1b (endothelial PAS domain protein 1b): (cell population proliferation decreased process quality) as3Tg + MO1-epas1b ZDB-PUB-140708-1
- mfap4.2: (neutrophil increased amount) mfap4.2<imb5/imb5>; gl22Tg/gl22Tg ZDB-PUB-200719-10
- clint1a: (epidermis hyperplastic) WT + MO2-clint1a ZDB-PUB-100702-17
- ttc12 (tetratricopeptide repeat domain 12): (cilium decreased amount) AB + MO1-ttc12 ZDB-PUB-221024-1
- unm_t30667: (spatial pattern) unm_t30667<t30667> (TU) ZDB-PUB-060606-1
- gata3: (striated muscle contraction increased frequency) gata3<stl600Tg> ZDB-PUB-190730-8
- h2az2b: (absent) WT + MO1-h2az2b ZDB-PUB-171104-2
- thraa: (deformed) WT + CRISPR1-thraa ZDB-PUB-190402-10
- scn4ab: (bent) WT + MO1-scn4ab ZDB-PUB-140728-23
- myhz2: (muscle cell malformed) umu153Tg + MO1-myhz2 ZDB-PUB-140502-13; (muscle cell deformed) umu153Tg + MO1-myhz2 ZDB-PUB-140502-13
- padi2: (increased length) padi2<uwm44/uwm44> ZDB-PUB-200426-14
- unm_t30770: (spatial pattern) unm_t30770<t30770> (TU) ZDB-PUB-060606-1
- htra1a: (kinked) WT + MO1-htra1a ZDB-PUB-120907-8
- unm_t30787: (structure) unm_t30787<t30787> (TU) ZDB-PUB-060606-1
- gpr22a: (curved ventral) WT + MO1-gpr22a + MO4-tp53 ZDB-PUB-141022-1
- csf1ra: (macrophage decreased amount) csf1ra<j4blue/j4blue>; w200Tg ZDB-PUB-150711-2
- ccr7: (truncated) WT + MO2-ccr7 ZDB-PUB-121019-8
